Organism: Rattus norvegicus
Source: Rat Genome Database disease ontology annotations
Evidence codes: ISO sequence orthology

Genes annotated directly (1):
- Ssbp1 (single stranded DNA binding protein 1): ISO from OMIM; ISO from ClinVar PMID:25741868

Disease: Optic Atrophy 13
Identifier: DOID:9005656
Synonyms: OPA13; optic atrophy 13 with retinal and foveal abnormalities; optic atrophy with negative electroretinograms
Parent terms: is a Hereditary Optic Atrophies
